# C15orf48

Organism: Homo sapiens
Source: miEAA, miRTarBase mature

microRNAs (16):
- hsa-miR-143-5p
- hsa-miR-203a-3p
- hsa-miR-2113
- hsa-miR-28-3p
- hsa-miR-298
- hsa-miR-33a-3p
- hsa-miR-3692-3p
- hsa-miR-3944-5p
- hsa-miR-4436b-5p
- hsa-miR-548c-3p
- hsa-miR-5680
- hsa-miR-6509-3p
- hsa-miR-6757-3p
- hsa-miR-718
- hsa-miR-7978
- hsa-miR-8064
